# organophosphate metabolic process

Organism: Mus musculus
Source: Gene Ontology annotations
Aspect: biological process
Further genes annotated only to more specific terms: 973
Evidence codes: IEA electronic annotation; IMP mutant phenotype

The chemical reactions and pathways involving organophosphates, any phosphate-containing organic compound.

Genes annotated directly (2):
- Phex (phosphate regulating endopeptidase homolog, X-linked): acts upstream of or within, IMP PMID:15843468
- Inppl1 (inositol polyphosphate phosphatase-like 1): involved in, IEA

Identifier: GO:0019637
Synonyms: organophosphate metabolism
Parent terms: is a phosphorus metabolic process
Child terms with annotated genes: fructose 6-phosphate metabolic process (15); fructose 2,6-bisphosphate metabolic process (6); phosphocreatine metabolic process (5); phospholipid metabolic process (351); nucleoside phosphate metabolic process (590); glucose 1-phosphate metabolic process (1); glyceraldehyde-3-phosphate metabolic process (17); ribose phosphate metabolic process (337); fructose 1,6-bisphosphate metabolic process (6); beta-D-galactose catabolic process via UDP-galactose, Leloir pathway (6); thiamine diphosphate metabolic process (5); pyridoxal 5'-phosphate metabolic process (4); molybdopterin cofactor metabolic process (6); inositol phosphate metabolic process (30); organophosphate catabolic process (209); glucose 6-phosphate metabolic process (25); D-xylulose 5-phosphate metabolic process (1); alditol phosphate metabolic process (14); carbamoyl phosphate metabolic process (1); organophosphate biosynthetic process (540)
